Organism: Candida parapsilosis CDC317
Source: Gene Ontology annotations
Aspect: biological process
Evidence codes: IEA electronic annotation

Genes annotated directly (2):
- RPB7 (DNA-directed RNA polymerase II subunit): acts upstream of or within, IEA
- RHO3 (Rho family GTPase): acts upstream of or within, IEA

GO term: regulation of septum digestion after cytokinesis
Any process that modulates the rate, frequency or extent of the process of physically separating the septal cell wall material by enzymatic digestion, that occurs after daughter cells are separated by cytokinesis.
Identifier: GO:0010590
Synonyms: regulation of mitotic cytokinetic cell separation
Parent terms: is a regulation of cellular process
Regulates: regulates septum digestion after cytokinesis
